Gene group: GDNF family ligands
Species: Homo sapiens
Database: HGNC gene groups
Description: References: PMID:10652334.
Identifier: HGNC group 1586
Parent terms: subgroup of Receptor ligands

Members (4):
ARTN, GDNF, NRTN, PSPN
